glycine encephalopathy 2
Xenopus laevis, Alliance of Genome Resources disease annotations

A glycine encephalopathy that has material basis in homozygous or compound heterozygous mutation in the AMT gene, which encodes a member of the glycine cleavage system (protein T), on chromosome 3p21.

Identifier: DOID:0061001
Synonyms: GCE2
Parent terms: is a glycine encephalopathy
Evidence codes: IEA electronic annotation

Associated genes (2):
- amt.S (aminomethyltransferase S homeolog): implicated via orthology, IEA based on AMT (Hsa)
- amt.L (aminomethyltransferase L homeolog): implicated via orthology, IEA based on AMT (Hsa)
